GO term: chitin metabolic process
Species: Saccharomyces cerevisiae S288C
Database: Gene Ontology annotations
Description: The chemical reactions and pathways involving chitin, a linear polysaccharide consisting of beta-(1->4)-linked N-acetyl-D-glucosamine residues.
Identifier: GO:0006030
Synonyms: beta-1,4-linked N-acetylglucosamine metabolic process; beta-1,4-linked N-acetylglucosamine metabolism; chitin metabolism
Parent terms: is a aminoglycan metabolic process; is a amino sugar metabolic process
Child terms with annotated genes: chitin biosynthetic process (19); chitin catabolic process (4)
Aspect: biological process
Evidence codes: IBA biological aspect of ancestor; IGI genetic interaction; IMP mutant phenotype

Genes annotated directly (3):
- CRH1 (transglycosylase): involved in, IGI with UTR2 PMID:18694928; IMP PMID:18694928; IBA
- CRR1 (putative glycosylase): involved in, IBA
- UTR2 (chitin transglycosylase UTR2): involved in, IGI with CRH1 PMID:18694928; IMP PMID:18694928; IBA

Further genes annotated to more specific terms (23):
- PCM1 (phosphoacetylglucosamine mutase PCM1)
- CHS7 (Chs7p)
- CTS2 (putative chitinase)
- CHS1 (chitin synthase CHS1)
- SHC1 (Shc1p)
- CHS3 (chitin synthase CHS3)
- BMH1 (14-3-3 family protein BMH1)
- GFA1 (glutamine--fructose-6-phosphate transaminase (isomerizing) GFA1)
- GLC7 (type 1 serine/threonine-protein phosphatase catalytic subunit GLC7)
- CRZ1 (DNA-binding transcription factor CRZ1)
- SKT5 (Skt5p)
- BUD7 (exomer complex subunit)
- NGK1 (hexokinase)
- CHS6 (Chs6p)
- CDA2 (chitin deacetylase CDA2)
- YEA4 (Yea4p)
- CHS5 (Chs5p)
- BNI4 (Bni4p)
- CTS1 (chitinase)
- CHS2 (chitin synthase CHS2)
- BCH1 (exomer complex subunit)
- BCH2 (Bch2p)
- BMH2 (14-3-3 family protein BMH2)
